Organism: Homo sapiens
Source: ChEA3 tissue library, pancreas
Content: genes co-expressed with the factor in samples of this tissue

Co-expressed genes (300):
ZNF383, USP8, C2orf92, ZNF891, ZNF506, AGO3, ZNF382, ZNF814, ZNF8, SPATA6L, GTF2IRD2, CRYBB2P1, ZNF774, ZNF793, XPNPEP3, ORC4, SEPTIN7P2, CNKSR3, FCAR, LRRC57, ZNF556, IGHVII-30-43, FAM241A, ZNF665, ZNF37A,
FAM227A, SFT2D2, PCDHGA6, RPP14, MORC4, HERC2P8, MPV17L, DAPK2, N4BP2L2, BLOC1S6, STRC, GNRHR2, EFCAB6, TMEM45A, ASB3, REL, PCDHGA8, KIF6, SCAND2P, PDE6A, ZNF529, HERC2P5, ZNF264, KPNA5, CCDC30,
OPHN1, ZNF101, ZNF280D, FRK, TSPAN10, ODF2L, ZNF554, RPAP2, ABCC9, ZNF26, ZNF527, C5AR2, ZBTB8A, NOPCHAP1, AP4S1, SULT1B1, C4orf36, CA5A, GSG1, ZNF713, INPP5B, AC017081.1, AC017081.3, ZNF19, SAG,
AF111168.1, CCDC122, TCF23, ZBTB8B, GABPB2, ZNF557, AC073333.1, MDM4, FAM221A, ATP6V0A2, RPS6KA5, GFOD2, EFHC1, CATSPER2, KIAA1328, TIGD1, ZNF347, UPB1, MRPS17P1, IL12RB1, CFAP74, ZNF439, ADGRD2, HINFP, TMEM266,
RP11-153M7.3, ZNF426, ASTN2, NANOG, SGK3, RP11-286N22.8, PPP5D1P, CYP4F8, TMEM212, OR7D2, TBC1D8B, ZNF765, TRIM73, POU5F2, SCAI, ATP9B, ZNF829, WDPCP, CDKL5, ZNF490, RP11-111M22.2, ZNF37BP, SPN, SSBP2, CFAP97D1,
PLEKHD1, SLC35E3, FBXL20, LRIG2, CSPG4P12, CYSLTR1, ZNF7, NIBAN3, DCDC1, DDHD1, CFLAR, EPB41L4A, FAM47E, PINLYP, YIPF4, GPR155, ASPA, ARSG, C2orf81, GPALPP1, MORN3, FTO, FSIP2, RNF115, DMAC2L,
KCTD19, RP11-307A17.2, GK5, ZNF611, HLA-DQA1, CFAP69, TMEM192, MIPOL1, RP11-551L14.4, DNAAF1, GOLGA2P5, FAM228B, CCL16, DRAXIN, LINC02210, ZNF844, DRC3, LRRC37B, ZNF70, ZNF442, COLEC12, ALOX12P2, LCLAT1, LHFPL5, GTF2IRD2B,
USHBP1, LRP2BP, CHST12, ZC3H12D, SCIN, CTD-2554C21.2, HELB, EFCAB5, IDO2, GOSR1, SLC2A11, GYG2P1, PEX26, MYCBPAP, MRNIP, CATSPERG, CYP1A2, MYLK3, BAZ2B, SLC25A16, FBXW12, HYKK, CLN5, RP1L1, SLC4A5,
SHPRH, PARP15, HTN1, ZBTB37, NRDE2, XKR9, OLA1P3, TMEM182, CA5B, XKR4, NPAP1, RP11-124L9.2, SLC30A4, ZNF875, CRX, ZNF419, NPHP1, NMNAT1, TIMM23B, IRAK1BP1, GRM6, PIGL, CTC-281F24.3, PUS7L, LDHAL6CP,
INTU, AL136097.1, AC004813.1, WHAMM, AMD1P4, NUBPL, HTR3B, SRARP, RP11-586D19.1, TRMT9B, RIMS2, RPS6KL1, AC073065.3, CEACAM22P, ACACB, ADAM32, COX18, ADAMTSL3, OPRM1, ZNF445, NPFFR1, ZNF660, ZSCAN30, CARINH, NAIP,
HERC2P9, PEAK1, RP11-1023L17.1, SFXN2, RAD51D, HAMP, C2CD3, KCNG4, ARHGAP22, DRC8, RP11-44D5.1, C12orf76, RNFT2, ATXN3, ZNF471, OPA3, UGGT2, TMEM116, GPATCH2L, ATCAY, SPRYD4, WFDC1, CASP16P, SMG1P1, HTRA4,
SLC9A4, FAM153B, AC156455.2, PCDHA9, MAGI2, SFXN5, NEK5, MYO15A, NFX1, BORCS8, HYDIN, SIAH1, FOXP1, ZNF440, TYW5, PRDM7, MCF2L2, LPIN1, ZNF431, SLC1A6, TSLIG3C, CCDC169, PRSS40A, EFCAB12, ZNF233

Transcription factor: ZNF791 (zinc finger protein 791)
